negative regulation of fatty acid biosynthetic process
Mus musculus, Gene Ontology annotations

Any process that stops, prevents, or reduces the frequency, rate or extent of the chemical reactions and pathways resulting in the formation of fatty acids.

Identifier: GO:0045717
Synonyms: down regulation of fatty acid biosynthetic process; down-regulation of fatty acid biosynthetic process; downregulation of fatty acid biosynthetic process; negative regulation of fatty acid anabolism; negative regulation of fatty acid biosynthesis; negative regulation of fatty acid formation
Parent terms: is a regulation of fatty acid biosynthetic process; is a negative regulation of fatty acid metabolic process; is a negative regulation of lipid biosynthetic process
Regulates: negatively regulates fatty acid biosynthetic process
Child terms with annotated genes: negative regulation of prostaglandin biosynthetic process (2)
Aspect: biological process
Evidence codes: IBA biological aspect of ancestor; IDA direct assay; IEA electronic annotation; IGI genetic interaction; IMP mutant phenotype; ISO sequence orthology; ISS sequence or structural similarity

Genes annotated directly (15):
- Insig1 (insulin induced gene 1): acts upstream of or within, IGI with Insig2 PMID:16100574
- Acadvl (acyl-Coenzyme A dehydrogenase, very long chain): involved in, IMP PMID:15639194
- Dcaf5 (DDB1 and CUL4 associated factor 5): involved in, IBA
- Apoc3 (apolipoprotein C-III): involved in, ISO
- Acadl (acyl-Coenzyme A dehydrogenase, long-chain): involved in, IMP PMID:15639194
- Kat2b (K(lysine) acetyltransferase 2B): acts upstream of or within, ISO
- Ceacam1 (CEA cell adhesion molecule 1): involved in, ISS; ISO
- Cyp7a1 (cytochrome P450, family 7, subfamily a, polypeptide 1): involved in, ISO; IEA
- Sirt2 (sirtuin 2): acts upstream of or within, ISO
- Insig2 (insulin induced gene 2): acts upstream of or within, IGI with Insig1 PMID:16100574
- Kif12 (kinesin family member 12): involved in, IMP PMID:39920308; IEA; ISO
- Ceacam2 (CEA cell adhesion molecule 2): involved in, ISO
- Brca1 (breast cancer 1, early onset): involved in, ISS; IEA; ISO
- Wdtc1 (WD and tetratricopeptide repeats 1): acts upstream of or within, IDA PMID:17767906; IMP PMID:17767906 | involved in, IBA
- Trib3 (tribbles pseudokinase 3): involved in, IMP PMID:16794074

Genes annotated directly: involved in, IEA; ISO (7):
Erlin2, Cop1, Ubr4, Angptl4, Klhl25, Apoc1, Erlin1

Further genes annotated to more specific terms (2):
Sirt1, Pibf1
